chaperone cofactor-dependent protein refolding
Homo sapiens, miEAA, miRPathDB GO Biological process mature

microRNAs (4):
hsa-miR-744-5p, hsa-miR-138-5p, hsa-miR-494-3p, hsa-miR-182-5p
